Organism: Homo sapiens
Source: Enrichr library PFOCR Pathways 2023
Set type: genes read from a pathway figure of a published paper
Resource: https://pfocr.wikipathways.org/

Genes (10):
PDGFD, CXCL1, CCL2, PDGFRB, HIF1A, CCL12, VEGFA, VEGFC, IL6, MSC

Gene set: PMC6930194 F1
Study: PMC6930194
